# neurodevelopmental disorder with poor growth, spastic tetraplegia, and hearing loss

Organism: Homo sapiens
Source: Rat Genome Database disease ontology annotations
Evidence codes: IAGP association of genotype and phenotype

An autosomal recessive intellectual developmental disorder that is characterized by poor growth, spastic tetraplegia, and hearing loss and that has material basis in homozygous mutation in the PSMC1 gene on chromosome 14q32.

Genes annotated directly (1):
- PSMC1 (proteasome 26S subunit, ATPase 1): IAGP from OMIM

Identifier: DOID:0081324
Synonyms: Birk-Aharoni syndrome; BKAH; NEDGTH
Parent terms: is a autosomal recessive intellectual developmental disorder; is a quadriplegia; is a Hearing Loss; is a Growth Disorders
